Curated Gene Ontology annotations of one organism
Evidence codes: ISS sequence or structural similarity

ATP hydrolysis activity (molecular function, GO:0016887)
- P13896 (Polyprotein P1234): enables, ISS

mRNA 5'-triphosphate monophosphatase activity (molecular function, GO:0140818)
- P13896: enables, ISS

poly(A) RNA polymerase activity (molecular function, GO:1990817)
- P13896: enables, ISS

ribonucleoside triphosphate phosphatase activity (molecular function, GO:0017111)
- P13896: enables, ISS

symbiont-mediated suppression of host toll-like receptor signaling pathway (biological process, GO:0039722)
- P13897 (Structural polyprotein): involved in, ISS

host cell Golgi apparatus (cellular component, GO:0044177)
- P13897: located in, ISS

host cell cytoplasm (cellular component, GO:0030430)
- P13896: located in, ISS
- P13897: located in, ISS

host cell cytoplasmic vesicle membrane (cellular component, GO:0044162)
- P13896: located in, ISS

host cell endoplasmic reticulum (cellular component, GO:0044165)
- P13897: located in, ISS

host cell nucleus (cellular component, GO:0042025)
- P13896: located in, ISS
- P13897: located in, ISS

host cell plasma membrane (cellular component, GO:0020002)
- P13896: located in, ISS
- P13897: located in, ISS

virion membrane (cellular component, GO:0055036)
- P13897: located in, ISS

Organism: Western equine encephalitis virus
